Regulator (lncRNA or gene): UBE2CP3-001
Species: Homo sapiens
Database: LncTarD

Positively regulated targets (2):
- TRAF3IP2 (TRAF3 interacting protein 2): Malignant glioma, cell proliferation(+);apoptosis process(-); PMID 30393485
- MMP9 (matrix metallopeptidase 9): Malignant glioma, cell proliferation(+);apoptosis process(-); PMID 30393485
